protein phosphatase type 2A complex
Schizosaccharomyces pombe, Gene Ontology annotations

A protein complex that has protein serine/threonine phosphatase activity that is polycation-stimulated (PCS), being directly stimulated by protamine, polylysine, or histone H1; it constitutes a subclass of several enzymes activated by different histones and polylysine, and consists of catalytic, scaffolding, and regulatory subunits. The catalytic and scaffolding subunits form the core enzyme, and the holoenzyme also includes the regulatory subunit.

Identifier: GO:0000159
Synonyms: PP2A complex
Parent terms: is a protein serine/threonine phosphatase complex
Aspect: cellular component
Evidence codes: IBA biological aspect of ancestor; IDA direct assay; IEA electronic annotation; TAS traceable author statement

Genes annotated directly (7):
- par1 (serine/threonine protein phosphatase PP2A regulatory subunit B-56 Par1): part of, IDA PMID:16541024; IEA
- ypa1 (type 2A protein phosphatase regulator): part of, IBA
- pab1 (serine/threonine protein phosphatase PP2A regulatory subunit B-55 Pab1): part of, IDA PMID:29079657; IDA PMID:9078365; IEA; IBA
- paa1 (serine/threonine protein phosphatase PP2A scaffold subunit Paa1): part of, IDA PMID:16541024; IBA
- par2 (serine/threonine protein phosphatase PP2A regulatory subunit B-56 Par2): part of, TAS PMID:10757751; IEA
- ypa2 (serine/threonine-protein phosphatase 2A activator 2): part of, IBA
- ppa2 (serine/threonine protein phosphatase PP2A catalytic subunit Ppa2): part of, IDA PMID:16541024
